Organism: Homo sapiens
Source: DGIdb

Targets (10):
- KDM4A (lysine demethylase 4A): DTC
- PLK1 (polo like kinase 1): DTC
- POLB (DNA polymerase beta): DTC
- POLH (DNA polymerase eta): DTC
- POLI (DNA polymerase iota): DTC
- POLK (DNA polymerase kappa): DTC
- RAPGEF3 (Rap guanine nucleotide exchange factor 3): DTC
- RAPGEF4 (Rap guanine nucleotide exchange factor 4): DTC
- RECQL (RecQ like helicase): DTC
- WRN (WRN RecQ like helicase): DTC

Compound: PHYSODIC ACID
